Organism: Homo sapiens
Source: Enrichr library PhenGenI Association 2021
Set type: genes mapped to variants associated with a trait
Resource: https://www.ncbi.nlm.nih.gov/gap/phegeni

Genes (20):
- ELL2P1 (elongation factor for RNA polymerase II 2 pseudogene 1)
- NOX3 (NADPH oxidase 3)
- RPL34P29 (ribosomal protein L34 pseudogene 29)
- CLDN20 (claudin 20)
- MSH2 (mutS homolog 2)
- CD72 (CD72 molecule)
- DNAH1 (dynein axonemal heavy chain 1)
- CNEP1R1 (CTD nuclear envelope phosphatase 1 regulatory subunit 1)
- OFCC1 (orofacial cleft 1 candidate 1 (pseudogene))
- TNS3 (tensin 3)
- PA2G4P1 (proliferation-associated 2G4 pseudogene 1)
- RPS19P5 (ribosomal protein S19 pseudogene 5)
- CLUL1 (clusterin like 1)
- PACS1 (phosphofurin acidic cluster sorting protein 1)
- CBX4 (chromobox 4)
- KIRREL1 (kirre like nephrin family adhesion molecule 1)
- METTL21C (methyltransferase 21C, AARS1 lysine)
- TBC1D16 (TBC1 domain family member 16)
- SLC22A16 (solute carrier family 22 member 16)
- C1GALT1C1 (C1GALT1 specific chaperone 1)

Gene set: Alpha Rhythm
